Organism: Homo sapiens
Source: Human Phenotype Ontology gene annotations

Genes with this phenotype in their diseases (1):
- CCND1 (cyclin D1): Multiple myeloma (ORPHA:29073, frequent)

Phenotype: Hyperproteinemia
An increased concentration of proteins in the blood.
Identifier: HP:0002152
Parent terms: is a Abnormal circulating protein concentration
